GO term: translation
Species: Homo sapiens
Database: Gene Ontology annotations
Description: The cellular metabolic process in which a protein is formed, using the sequence of a mature mRNA or circRNA molecule to specify the sequence of amino acids in a polypeptide chain. Translation is mediated by the ribosome, and begins with the formation of a ternary complex between aminoacylated initiator methionine tRNA, GTP, and initiation factor 2, which subsequently associates with the small subunit of the ribosome and an mRNA or circRNA. Translation ends with the release of a polypeptide chain from the ribosome.
Identifier: GO:0006412
Synonyms: protein translation
Parent terms: is a macromolecule biosynthetic process; is a protein metabolic process; part of protein biosynthetic process
Child terms with annotated genes: cytoplasmic translation (170); translational initiation (69); translational elongation (65); translational termination (12); tRNA aminoacylation for protein translation (44); mitochondrial translation (111); translation at synapse (2); maintenance of translational fidelity (8)
Aspect: biological process
Evidence codes: IBA biological aspect of ancestor; IC inferred by curator; IDA direct assay; IEA electronic annotation; IGI genetic interaction; IMP mutant phenotype; IPI physical interaction; ISS sequence or structural similarity; NAS non-traceable author statement; TAS traceable author statement

Genes annotated directly (125):
- ABCF1 (ATP binding cassette subfamily F member 1): involved in, TAS PMID:9790762
- AGO2 (argonaute RISC catalytic component 2): involved in, NAS PMID:10534406
- ASMT (acetylserotonin O-methyltransferase): involved in, TAS PMID:8397829
- COPS5 (COP9 signalosome subunit 5): involved in, TAS PMID:9341143
- DARS1 (aspartyl-tRNA synthetase 1): involved in, TAS PMID:8449960
- DHPS (deoxyhypusine synthase): involved in, TAS PMID:7673224
- EIF4EBP2 (eukaryotic translation initiation factor 4E binding protein 2): involved in, TAS PMID:7935836
- EIF4G1 (eukaryotic translation initiation factor 4 gamma 1): involved in, IMP (has input SKP2; positively regulates cell population proliferation) PMID:18426977; IPI with EIF3D, EIF3E, EIF3C PMID:24092755
- FARSB (phenylalanyl-tRNA synthetase subunit beta): involved in, TAS PMID:10049785
- FAU (FAU ubiquitin like and ribosomal protein S30 fusion): involved in, IC PMID:15883184; IC PMID:8706699; IEA
- HARS1 (histidyl-tRNA synthetase 1): involved in, NAS PMID:7755634
- HARS2 (histidyl-tRNA synthetase 2, mitochondrial): involved in, NAS PMID:7755634
- HBS1L (HBS1 like translational GTPase): involved in, TAS PMID:9872408; IBA
- IGF2BP3 (insulin like growth factor 2 mRNA binding protein 3): involved in, TAS PMID:9891060
- MRPL11 (mitochondrial ribosomal protein L11): involved in, NAS PMID:11543634; IEA; IBA
- MRPL13 (mitochondrial ribosomal protein L13): involved in, NAS PMID:11279069; IEA
- MRPL18 (mitochondrial ribosomal protein L18): involved in, NAS PMID:11543634; IEA
- MRPL23 (mitochondrial ribosomal protein L23): involved in, TAS PMID:8541832; IEA
- MRPL27 (mitochondrial ribosomal protein L27): involved in, NAS PMID:11279069; IEA; IBA
- MRPL28 (mitochondrial ribosomal protein L28): involved in, NAS PMID:11543634
- MRPL3 (mitochondrial ribosomal protein L3): involved in, TAS PMID:2891103; IEA
- MRPL32 (mitochondrial ribosomal protein L32): involved in, NAS PMID:11543634; IEA
- MRPL34 (mitochondrial ribosomal protein L34): involved in, NAS PMID:11543634; IEA
- MRPL35 (mitochondrial ribosomal protein L35): involved in, NAS PMID:11543634; IEA
- MRPL36 (mitochondrial ribosomal protein L36): involved in, NAS PMID:11279069; IEA
- MRPL37 (mitochondrial ribosomal protein L37): involved in, NAS PMID:11543634; IEA
- MRPL41 (mitochondrial ribosomal protein L41): involved in, IDA PMID:16024796; IBA
- MRPL42 (mitochondrial ribosomal protein L42): involved in, NAS PMID:11279123
- MRPL43 (mitochondrial ribosomal protein L43): involved in, NAS PMID:11543634
- MRPL9 (mitochondrial ribosomal protein L9): involved in, NAS PMID:11543634; IEA
- MRPS14 (mitochondrial ribosomal protein S14): involved in, NAS PMID:10938081; IEA
- MRPS15 (mitochondrial ribosomal protein S15): involved in, NAS PMID:11279123; IEA
- MRPS16 (mitochondrial ribosomal protein S16): involved in, NAS PMID:11279123; IEA
- MRPS17 (mitochondrial ribosomal protein S17): involved in, NAS PMID:11279123; IEA
- MRPS18A (mitochondrial ribosomal protein S18A): involved in, NAS PMID:11279123; IEA
- MRPS18B (mitochondrial ribosomal protein S18B): involved in, NAS PMID:11279123; IEA
- MRPS18C (mitochondrial ribosomal protein S18C): involved in, NAS PMID:11279123; IEA
- MRPS21 (mitochondrial ribosomal protein S21): involved in, NAS PMID:11279123; IEA
- MRPS33 (mitochondrial ribosomal protein S33): involved in, NAS PMID:11279123
- MRPS6 (mitochondrial ribosomal protein S6): involved in, NAS PMID:11279123; IEA
- NACA (nascent polypeptide associated complex subunit alpha): involved in, TAS PMID:8047162
- PABPC4 (poly(A) binding protein cytoplasmic 4): involved in, TAS PMID:8524242
- RPL10 (ribosomal protein L10): acts upstream of or within, IC PMID:9443083 | involved in, IEA; IBA
- RPL10A (ribosomal protein L10a): involved in, NAS PMID:12962325; IEA
- RPL11 (ribosomal protein L11): involved in, NAS PMID:12962325; TAS PMID:7748210; IEA; IBA
- RPL12 (ribosomal protein L12): involved in, NAS PMID:12962325; IEA; IBA
- RPL13 (ribosomal protein L13): involved in, NAS PMID:12962325; TAS PMID:9582194; IEA
- RPL13A (ribosomal protein L13a): involved in, NAS PMID:12962325; IEA
- RPL14 (ribosomal protein L14): involved in, NAS PMID:12962325; TAS PMID:9480843; IEA
- RPL15 (ribosomal protein L15): involved in, NAS PMID:12962325; TAS PMID:9582194; IEA
- RPL17 (ribosomal protein L17): involved in, NAS PMID:12962325; IEA
- RPL18 (ribosomal protein L18): involved in, NAS PMID:12962325; TAS PMID:8218404; IEA
- RPL18A (ribosomal protein L18a): involved in, NAS PMID:12962325; TAS PMID:9582194; IEA
- RPL19 (ribosomal protein L19): involved in, NAS PMID:12962325; TAS PMID:1577483; IEA
- RPL21 (ribosomal protein L21): involved in, NAS PMID:12962325; TAS PMID:7772601; IEA
- RPL22 (ribosomal protein L22): involved in, NAS PMID:12962325; TAS PMID:8135813; IEA
- RPL23 (ribosomal protein L23): involved in, NAS PMID:12962325; IEA
- RPL23A (ribosomal protein L23a): involved in, NAS PMID:12962325; NAS PMID:9417910; IEA
- RPL24 (ribosomal protein L24): involved in, NAS PMID:12962325; TAS PMID:9582194
- RPL26 (ribosomal protein L26): involved in, NAS PMID:12962325; TAS PMID:8479925; IEA
- RPL27 (ribosomal protein L27): involved in, NAS PMID:12962325; IEA
- RPL27A (ribosomal protein L27a): involved in, NAS PMID:12962325; TAS PMID:7772601; IEA
- RPL28 (ribosomal protein L28): involved in, NAS PMID:12962325; TAS PMID:7772601; IEA
- RPL29 (ribosomal protein L29): involved in, NAS PMID:12962325; TAS PMID:8597591; IEA
- RPL3 (ribosomal protein L3): involved in, NAS PMID:12962325; TAS PMID:2891103; IEA; IBA
- RPL30 (ribosomal protein L30): involved in, NAS PMID:12962325; TAS PMID:1577483
- RPL31 (ribosomal protein L31): involved in, NAS PMID:12962325; TAS PMID:2780320; IEA
- RPL32 (ribosomal protein L32): involved in, NAS PMID:12962325; IEA
- RPL34 (ribosomal protein L34): involved in, NAS PMID:12962325; TAS PMID:7490091; IEA
- RPL35 (ribosomal protein L35): involved in, NAS PMID:12962325; TAS PMID:2891103; IEA
- RPL35A (ribosomal protein L35a): involved in, NAS PMID:12962325; IEA
- RPL36 (ribosomal protein L36): involved in, NAS PMID:12962325; IEA
- RPL36A (ribosomal protein L36a): involved in, NAS PMID:12962325; IEA
- RPL37 (ribosomal protein L37): involved in, NAS PMID:12962325; TAS PMID:7545944; IEA
- RPL37A (ribosomal protein L37a): involved in, NAS PMID:12962325; IEA
- RPL38 (ribosomal protein L38): involved in, NAS PMID:12962325; TAS PMID:9375793; IEA
- RPL39 (ribosomal protein L39): involved in, NAS PMID:12962325; TAS PMID:8764829; IEA
- RPL3L (ribosomal protein L3 like): involved in, NAS PMID:12962325; TAS PMID:8921388; IEA; IBA
- RPL4 (ribosomal protein L4): involved in, NAS PMID:12962325; TAS PMID:8268230; IEA
- RPL41 (ribosomal protein L41): involved in, NAS PMID:12962325; TAS PMID:1326959; IEA
- RPL5 (ribosomal protein L5): involved in, NAS PMID:12962325; TAS PMID:7772601; IEA
- RPL6 (ribosomal protein L6): involved in, NAS PMID:12962325; TAS PMID:8479925; IEA
- RPL7 (ribosomal protein L7): involved in, NAS PMID:12962325; TAS PMID:8360149
- RPL7A (ribosomal protein L7a): involved in, NAS PMID:12962325; TAS PMID:8360149
- RPL8 (ribosomal protein L8): involved in, NAS PMID:12962325; TAS PMID:7506540; IEA
- RPL9 (ribosomal protein L9): involved in, NAS PMID:12962325; TAS PMID:8597601; IEA
- RPLP0 (ribosomal protein lateral stalk subunit P0): involved in, NAS PMID:12962325
- RPLP1 (ribosomal protein lateral stalk subunit P1): involved in, NAS PMID:12962325
- RPLP2 (ribosomal protein lateral stalk subunit P2): involved in, NAS PMID:12962325
- RPS10 (ribosomal protein S10): involved in, IC PMID:15883184; IC PMID:8706699
- RPS11 (ribosomal protein S11): involved in, NAS PMID:1577483; IC PMID:15883184; IC PMID:8706699; IEA
- RPS12 (ribosomal protein S12): involved in, IC PMID:15883184; NAS PMID:1861993; IC PMID:8706699; IEA
- RPS13 (ribosomal protein S13): involved in, IC PMID:15883184; IC PMID:8706699; IEA
- RPS15 (ribosomal protein S15): involved in, IC PMID:15883184; IC PMID:8706699; IEA
- RPS15A (ribosomal protein S15a): involved in, IC PMID:15883184; IC PMID:8706699; NAS PMID:9582194; IEA
- RPS16 (ribosomal protein S16): involved in, NAS PMID:12082018; IC PMID:15883184; IC PMID:8706699; IEA
- RPS17 (ribosomal protein S17): involved in, IC PMID:8706699; IEA
- RPS18 (ribosomal protein S18): involved in, IC PMID:15883184; IC PMID:8706699; IEA
- RPS19 (ribosomal protein S19): involved in, IC PMID:8706699; IEA
- RPS2 (ribosomal protein S2): involved in, IC PMID:15883184; IC PMID:8706699; IEA; IBA
- RPS20 (ribosomal protein S20): involved in, IC PMID:15883184; NAS PMID:8479924; IC PMID:8706699; IEA
- RPS21 (ribosomal protein S21): involved in, IC PMID:15883184; NAS PMID:8332502; IC PMID:8706699; IEA
- RPS23 (ribosomal protein S23): involved in, IC PMID:15883184; IMP PMID:28257692; IC PMID:8706699; IEA; 1 more
- RPS24 (ribosomal protein S24): involved in, IC PMID:15883184; IC PMID:8706699; IEA
- RPS25 (ribosomal protein S25): involved in, IC PMID:15883184; NAS PMID:8020948; IC PMID:8706699
- RPS26 (ribosomal protein S26): involved in, IC PMID:15883184; IC PMID:8706699; IEA
- RPS27 (ribosomal protein S27): involved in, IC PMID:15883184; IC PMID:8706699; NAS PMID:8908372; IEA; 1 more
- RPS27A (ribosomal protein S27a): involved in, IC PMID:23636399; IEA
- RPS28 (ribosomal protein S28): involved in, IC PMID:15883184; IC PMID:8706699; IEA
- RPS29 (ribosomal protein S29): involved in, IC PMID:15883184; IC PMID:8706699; IEA
- RPS3A (ribosomal protein S3A): involved in, NAS PMID:1398113; IC PMID:15883184; IC PMID:8706699; IMP PMID:8877097; 2 more
- RPS4X (ribosomal protein S4 X-linked): involved in, IC PMID:15883184; IMP PMID:8358435; IC PMID:8706699; IEA; 1 more
- RPS4Y1 (ribosomal protein S4 Y-linked 1): involved in, TAS PMID:2124517; IMP PMID:8358435; IEA; IBA
- RPS5 (ribosomal protein S5): involved in, IGI with EMBL:YJR123W PMID:17901157; NAS PMID:7772601; IC PMID:8706699; IEA; 1 more
- RPS6 (ribosomal protein S6): involved in, IC PMID:15883184; IC PMID:8706699; IEA
- RPS6KB2 (ribosomal protein S6 kinase B2): involved in, TAS PMID:9804755
- RPS7 (ribosomal protein S7): involved in, IC PMID:15883184; NAS PMID:8522193; IC PMID:8706699; IEA
- RPS8 (ribosomal protein S8): involved in, IC PMID:15883184; NAS PMID:8432552; IC PMID:8706699; IEA
- RPSA (ribosomal protein SA): involved in, IC PMID:8706699; IEA
- RRBP1 (ribosome binding protein 1): involved in, TAS PMID:9628588
- SARS1 (seryl-tRNA synthetase 1): involved in, TAS PMID:9431993
- TNIP1 (TNFAIP3 interacting protein 1): involved in, TAS PMID:9923610
- UBA52 (ubiquitin A-52 residue ribosomal protein fusion product 1): involved in, NAS PMID:12962325; IEA
- WARS1 (tryptophanyl-tRNA synthetase 1): involved in, TAS PMID:1761529; IEA
- YARS2 (tyrosyl-tRNA synthetase 2): involved in, NAS PMID:10810093

Genes annotated directly: involved in, IEA (129):
Homo sapiens (human) non-protein coding lnc-TRIM55-1:14, QARS1, Homo sapiens (human) non-protein coding lnc-ZNF391-5:5, RPSA2, RPS9, NMTRQ-TTG12-1, Homo sapiens (human) non-protein coding lnc-ABT1-3:12, Homo sapiens (human) non-protein coding lnc-ABT1-3:5, Homo sapiens (human) non-protein coding lnc-FNBP1L-2:3, Homo sapiens (human) HSALNT0333367, MT-TS1, Homo sapiens (human) non-protein coding lnc-ABT1-3:14, LINC03126, RPL37AP8, MRPL2, EPRS1, LOC124901296, LOC101928626, CPEB2, Homo sapiens (human) non-protein coding lnc-ZSCAN10-4:2, RPL22L1, LOC107984619, Homo sapiens (human) non-protein coding lnc-TRIM55-1:12, MRPS23, CPEB1,
Homo sapiens (human) HSALNT0333346, MRPS2, LOC124901291, Homo sapiens (human) non-protein coding lnc-ABT1-3:11, Homo sapiens (human) non-protein coding lnc-ABT1-3:6, Homo sapiens (human) non-protein coding lnc-ABT1-3:1, LINC01623, MRPL20, LINC01556, Homo sapiens (human) HSALNT0102970, MRPL16, Homo sapiens (human) HSALNT0333348, CPEB4, EIF2B3, MRPL21, LINC01766, LINC01962, Homo sapiens (human) HSALNT0333352, RARS2, QRSL1, A0ABB0MV19, LOC124904001, Homo sapiens (human) non-protein coding lnc-FNBP1L-2:5, MRPL49, Homo sapiens (human) novel transcript,
METTL17, Homo sapiens (human) non-protein coding lnc-TRIM55-1:9, LINC01012, MT-TY, EIF2A, MRPS9, MT-TH, RPL36AL, Homo sapiens (human) non-protein coding lnc-TRIM55-1:13, LINC00680, EIF4H, LOC124901287, LOC102723573, MT-TT, MRPL1, RPL13AP3, LINC01608, Homo sapiens (human) non-protein coding lnc-ABT1-3:4, MRPL15, Homo sapiens (human) non-protein coding lnc-ZSCAN23-3:3, GFM2, ABCE1, LOC124904403, LINC02739, Homo sapiens (human) HSALNT0333353,
Homo sapiens (human) HSALNT0293907, GUSBP2, TRP-GGG1-1, MT-TN, MRPL19, LOC124906556, LINC01783, Homo sapiens (human) non-protein coding lnc-ABT1-3:9, LOC102723575, MRPS30, RPL39P5, Homo sapiens (human) non-protein coding lnc-ZNF391-5:4, GUF1, MRPL33, TRU-TCA3-1, A0AAG2SUK6, Homo sapiens (human) HSALNT0293906, LOC101928743, EEF2, SCAND3-AS1, LINC00324, Homo sapiens (human) non-protein coding lnc-TRIM55-1:10, Homo sapiens (human) non-protein coding lnc-ABT1-3:7, POLG-DT, LOC105371254,
MT-TF, CPEB3, NMTRS-TGA3-1, MT-TL1, Homo sapiens (human) non-protein coding lnc-ABT1-3:8, RPS3, Homo sapiens (human) non-protein coding lnc-ZNF391-5:2, LINC00240, Homo sapiens (human) non-protein coding lnc-FNBP1L-2:4, Homo sapiens (human) HSALNT0333340, Homo sapiens (human) non-protein coding lnc-ZSCAN10-4:3, RPS26P11, RPL39L, MRPL17, TRSUP-TTA1-1, Homo sapiens (human) HSALNT0333351, MIR12136, Homo sapiens (human) HSALNT0333347, MRPL47, Homo sapiens (human) non-protein coding lnc-ABT1-3:13, LINC00533, NARS1, MRPL4, RPL26L1, MRRF,
MT-TQ, GFM1, HCG15, MRPL14

Genes annotated directly: involved in, IEA; IBA (12):
- MRPL12 (mitochondrial ribosomal protein L12)
- MRPL22 (mitochondrial ribosomal protein L22)
- MRPL24 (mitochondrial ribosomal protein L24)
- MRPL30 (mitochondrial ribosomal protein L30)
- MRPS11 (mitochondrial ribosomal protein S11)
- MRPS12 (mitochondrial ribosomal protein S12)
- MRPS5 (mitochondrial ribosomal protein S5)
- MRPS7 (mitochondrial ribosomal protein S7)
- RPL10L (ribosomal protein L10 like)
- RPS14 (ribosomal protein S14)
- RPS27L (ribosomal protein S27 like)
- RPS4Y2 (ribosomal protein S4 Y-linked 2)

Genes annotated directly: involved in, IBA (7):
EEF1A1, EEF1A1P5, EEF1A2, GSPT1, GSPT2, RARS1, SRBD1

Genes annotated directly: involved in, ISS; IBA (4):
- MRPL10 (mitochondrial ribosomal protein L10)
- MRPL51 (mitochondrial ribosomal protein L51)
- MRPL52 (mitochondrial ribosomal protein L52)
- MRPL55 (mitochondrial ribosomal protein L55)

Complexes and other annotated entities (246):
- HSALNT0172875: involved in, IEA
- HSALNT0290476: involved in, IEA
- MT-TA: involved in, IEA
- non-protein coding lnc-NR1D1-1:6: involved in, IEA
- non-protein coding lnc-ZNF322-5:1: involved in, IEA
- non-protein coding lnc-COMMD3-8:1: involved in, IEA
- non-protein coding lnc-OR4D9-1:3: involved in, IEA
- HSALNT0002300: involved in, IEA
- non-protein coding lnc-ARHGAP26-4:12: involved in, IEA
- long non-coding RNA NONHSAT029387.2: involved in, IEA
- non-protein coding lnc-UBC-3:1: involved in, IEA
- non-protein coding lnc-GNGT2-1:1: involved in, IEA
- HSALNT0213036: involved in, IEA
- tRNA from Homo sapiens (PDB 6ZP4, chain 1): involved in, IEA
- tRNA-Gln precursor with 3' trailer RNA from Homo sapiens (PDB 8RR3, chain T): involved in, IEA
- non-protein coding lnc-NBPF12-47:1: involved in, IEA
- non-protein coding lnc-RNASE4-2:1: involved in, IEA
- HSALNT0402822: involved in, IEA
- HSALNT0172877: involved in, IEA
- HSALNT0175574: involved in, IEA
- HSALNT0295289: involved in, IEA
- HSALNT0334803: involved in, IEA
- HSALNT0014546: involved in, IEA
- long intergenic non-protein coding RNA 1145: involved in, IEA
- NMTRQ-CTG1-1: involved in, IEA
- non-protein coding lnc-FANCI-1:4: involved in, IEA
- RNA (86-MER) from Homo sapiens (PDB 9GMW, chain T): involved in, IEA
- non-protein coding lnc-ZNF200-1:2: involved in, IEA
- HSALNT0279529: involved in, IEA
- tRNA-Leu: involved in, IEA
- non-protein coding lnc-MTA3-6:1: involved in, IEA
- tRNA-Ile: involved in, IEA
- long intergenic non-protein coding RNA 1138: involved in, IEA
- HSALNT0047867: involved in, IEA
- HSALNT0279531: involved in, IEA
- TRC-ACA1-1: involved in, IEA
- TRG-CCC6-1: involved in, IEA
- LHRI_LNC1610.1: involved in, IEA
- non-protein coding lnc-DUOX1-2:1: involved in, IEA
- non-protein coding lnc-RAB23-16:1: involved in, IEA
- HSALNT0258399: involved in, IEA
- HSALNT0279506: involved in, IEA
- SNORD15A: involved in, IEA
- non-protein coding lnc-PPIAL4D-19:4: involved in, IEA
- TRSUP-CTA1-1: involved in, IEA
- P-site tRNA from Homo sapiens (PDB 6ZM5, chain x): involved in, IEA
- tRNA-Phe: involved in, IEA
- transfer RNA-Ser (UCN): involved in, IEA
- RNA (76-MER) from Homo sapiens (PDB 9GMX, chain T): involved in, IEA
- non-protein coding lnc-TMPO-1:1: involved in, IEA
- HSALNT0289553: involved in, IEA
- RNA (76-MER) from Homo sapiens (PDB 8UAU, chain R): involved in, IEA
- tRNA-ARG,CCG-1 from Homo sapiens (PDB 9C3H, chain S4): involved in, IEA
- long intergenic non-protein coding RNA 1145, transcript variant 5 (LINC01145): involved in, IEA
- mt-tRNA from Homo sapiens (PDB 7A5K, chain 24): involved in, IEA
- tRNA-Glu: involved in, IEA
- pre-tRNA-Arg from Homo sapiens (PDB 9ENF, chain C): involved in, IEA
- long intergenic non-protein coding RNA 1145, transcript variant 2 (LINC01145): involved in, IEA
- HSALNT0189813: involved in, IEA
- HSALNT0099105: involved in, IEA
- HSALNT0333434: involved in, IEA
- transfer RNA-Thr: involved in, IEA
- non-protein coding lnc-PPIAL4D-19:5: involved in, IEA
- non-protein coding lnc-OR4D9-1:1: involved in, IEA
- HSALNT0103063: involved in, IEA
- mitochondrial tRNA from Homo sapiens (PDB 7OI8, chain z): involved in, IEA
- tRNA Phe: involved in, IEA
- non-protein coding lnc-OR6S1-2:1: involved in, IEA
- TRUND-NNN10-1: involved in, IEA
- tRNA-Ser 1: involved in, IEA
- non-protein coding lnc-OSBP-1:4: involved in, IEA
- long intergenic non-protein coding RNA 869: involved in, IEA
- non-protein coding lnc-NBPF11-1:18: involved in, IEA
- HSALNT0289556: involved in, IEA
- lncAB3.1: involved in, IEA
- non-protein coding lnc-HFE2-1:1: involved in, IEA
- partial tRNA-Asn: involved in, IEA
- tRNA-OTHER: involved in, IEA
- partial tRNA-Gln: involved in, IEA
- tRNA-His: involved in, IEA
- tRNA-pseudo Likely pseudogene: involved in, IEA
- non-protein coding lnc-MFAP2-53:2: involved in, IEA
- non-protein coding lnc-OSBP-1:3: involved in, IEA
- LHRI_LNC456.1: involved in, IEA
- HSALNT0103262: involved in, IEA
- Mitochondrial Precursor tRNA-His(0,Ser) from Homo sapiens (PDB 8CBL, chain T): involved in, IEA
- non-protein coding lnc-PDE7A-2:1: involved in, IEA
- tRNA-Val: involved in, IEA
- HSALNT0025601: involved in, IEA
- novel transcript: involved in, IEA
- tRNA-Tyr: involved in, IEA
- Mitochondrial Precursor tRNA-Tyr from Homo sapiens (PDB 7ONU, chain T): involved in, IEA
- tRNA-Tyr precursor with 3' trailer from Homo sapiens (PDB 8RR1, chain T): involved in, IEA
- non-protein coding lnc-CEBPD-12:1: involved in, IEA
- HSALNT0295240: involved in, IEA
- non-protein coding lnc-NARF-2:2: involved in, IEA
- long intergenic non-protein coding RNA 2761 (LINC02761): involved in, IEA
- P/E site tRNA [Homo sapiens] from Homo sapiens (PDB 9B0Q, chain PE): involved in, IEA
- tRNA-Thr: involved in, IEA
- non-protein coding lnc-ZNF649-2:1: involved in, IEA
- LHRI_LNC1146.1: involved in, IEA
- non-protein coding lnc-PPIAL4D-19:1: involved in, IEA
- non-protein coding lnc-OR2J1-12:1: involved in, IEA
- TRS-AGA2-3: involved in, IEA
- non-coding RNA: involved in, IEA
- HSALNT0099107: involved in, IEA
- non-protein coding lnc-PRIM2-4:1: involved in, IEA
- TRC-GCA25-1: involved in, IEA
- long intergenic non-protein coding RNA 2739: involved in, IEA
- non-protein coding lnc-HHIPL2-1:5: involved in, IEA
- non-protein coding lnc-PPIAL4D-19:11: involved in, IEA
- non-protein coding lnc-FANCI-1:10: involved in, IEA
- Mitochondrial Precursor tRNA-His(5,Ser) from Homo sapiens (PDB 8CBK, chain T): involved in, IEA
- NMTRQ-TTG6-1: involved in, IEA
- NMTRQ-TTG8-1: involved in, IEA
- long intergenic non-protein coding RNA 2591 (LINC02591): involved in, IEA
- non-protein coding lnc-MTRNR2L1-6:1: involved in, IEA
- HSALNT0040592: involved in, IEA
- transfer RNA: involved in, IEA
- partial tRNA-Tyr: involved in, IEA
- TRK-CTT15-1: involved in, IEA
- HSALNT0191165: involved in, IEA
- novel transcript, sense overlapping PPIAL4F: involved in, IEA
- tRNA Leu ??AA: involved in, IEA
- HSALNT0103103: involved in, IEA
- long non-coding RNA NONHSAT060292.2: involved in, IEA
- HSALNT0386738: involved in, IEA
- HSALNT0211916: involved in, IEA
- non-protein coding lnc-PPIAL4D-19:3: involved in, IEA
- non-protein coding lnc-OR6S1-5:3: involved in, IEA
- HSALNT0025600: involved in, IEA
- tRNA-Ser (UCN): involved in, IEA
- HSALNT0014545: involved in, IEA
- novel transcript, antisense to UBC: involved in, IEA
- P/E tRNA from Homo sapiens (PDB 6Y57, chain B4): involved in, IEA
- non-protein coding lnc-ZBED9-2:3: involved in, IEA
- non-protein coding lnc-TRIM27-18:1: involved in, IEA
- LHRI_LNC315.1: involved in, IEA
- HSALNT0258400: involved in, IEA
- TRQ-TTG7-1: involved in, IEA
- non-protein coding lnc-PPIAL4D-19:2: involved in, IEA
- LHRI_LNC173.1: involved in, IEA
- HSALNT0040591: involved in, IEA
- non-protein coding lnc-HES7-1:1: involved in, IEA
- miR-HCC1: involved in, IEA
- HSALNT0376275: involved in, IEA
- novel transcript, antisense to PLEKHG2: involved in, IEA
- HSALNT0258403: involved in, IEA
- non-protein coding lnc-HIST1H2BI-3:1: involved in, IEA
- HSALNT0103134: involved in, IEA
- TRK-CTT12-1: involved in, IEA
- partial tRNA-Thr: involved in, IEA
- novel transcript, sense overlapping PARVB: involved in, IEA
- HSALNT0103154: involved in, IEA
- non-protein coding lnc-MCRIP2-1:2: involved in, IEA
- tRNA-Arg from Homo sapiens (PDB 9ENE, chain C): involved in, IEA
- LHRI_LNC718.1: involved in, IEA
- long intergenic non-protein coding RNA 1145, transcript variant 3 (LINC01145): involved in, IEA
- long intergenic non-protein coding RNA 1145 (LINC01145): involved in, IEA
- A/P site tRNA [Homo sapiens] from Homo sapiens (PDB 9B0S, chain aP): involved in, IEA
- HSALNT0189812: involved in, IEA
- HSALNT0103324: involved in, IEA
- LHRI_LNC2044.1: involved in, IEA
- HSALNT0231815: involved in, IEA
- tRNA-Gln-NUG1: involved in, IEA
- novel transcript, antisense to MTRNR2L1: involved in, IEA
- HSALNT0290477: involved in, IEA
- HSALNT0295178: involved in, IEA
- HSALNT0295176: involved in, IEA
- TRK-TTT14-1: involved in, IEA
- non-protein coding lnc-PPIAL4F-3:6: involved in, IEA
- HSALNT0103115: involved in, IEA
- HSALNT0002261: involved in, IEA
- HSALNT0014726: involved in, IEA
- A/P site tRNA [Homo sapiens] from Homo sapiens (PDB 9B0Q, chain AP): involved in, IEA
- ATOH7: involved in, IEA
- non-protein coding lnc-PPIAL4F-3:5: involved in, IEA
- mitochondrion pre-tRNA-Tyr from Homo sapiens (PDB 8Z1G, chain T): involved in, IEA
- non-protein coding lnc-HIST1H2AH-5:1: involved in, IEA
- HSALNT0014197: involved in, IEA
- tRNA-Gln: involved in, IEA
- HSALNT0014200: involved in, IEA
- HSALNT0076578: involved in, IEA
- non-protein coding lnc-HIST1H2BI-2:4: involved in, IEA
- non-protein coding lnc-GNGT2-1:2: involved in, IEA
- HSALNT0374601: involved in, IEA
- non-protein coding lnc-MAP1LC3B-7:1: involved in, IEA
- CFAP418 antisense RNA 1: involved in, IEA
- RNA (65-MER) from Homo sapiens (PDB 9ERF, chain T): involved in, IEA
- TRS-AGA6-1: involved in, IEA
- HSALNT0389677: involved in, IEA
- human tRNA-Gln (70-MER) from Homo sapiens (PDB 8OKD, chain X): involved in, IEA
- HSALNT0295290: involved in, IEA
- non-protein coding lnc-GPX6-3:1: involved in, IEA
- HSALNT0226903: involved in, IEA
- tRNA-Lys: involved in, IEA
- TRG-CCC7-1 (tRNA-Gly (CCC) 7-1): involved in, IEA
- HSALNT0363396: involved in, IEA
- long intergenic non-protein coding RNA 1145, transcript variant 4 (LINC01145): involved in, IEA
- HSALNT0226902: involved in, IEA
- non-protein coding lnc-POM121L2-3:1: involved in, IEA
- long non-coding RNA NONHSAT149772.1: involved in, IEA
- tRNA-His-tRNA-Ser from Homo sapiens (PDB 9EY1, chain T): involved in, IEA
- non-protein coding lnc-RNASE4-1:1: involved in, IEA
- HSALNT0295288: involved in, IEA
- tRNA-Pro: involved in, IEA
- HSALNT0128822: involved in, IEA
- LHRI_LNC2043.1: involved in, IEA
- HSALNT0333409: involved in, IEA
- HSALNT0103126: involved in, IEA
- tRNAAsp from Homo sapiens (PDB 8OMR, chain C): involved in, IEA
- HSALNT0102935: involved in, IEA
- mt-tRNA-His-CCA from Homo sapiens (PDB 9EY2, chain T): involved in, IEA
- HSALNT0295472: involved in, IEA
- HSALNT0099106: involved in, IEA
- transfer RNA-His: involved in, IEA
- tRNA-Arg: involved in, IEA
- tRNA Lys3 from Homo sapiens (PDB 7MRL, chain A): involved in, IEA
- non-protein coding lnc-OR6S1-5:1: involved in, IEA
- non-protein coding lnc-MDM4-11:1: involved in, IEA
- HSALNT0290478: involved in, IEA
- long intergenic non-protein coding RNA 1145, transcript variant 7 (LINC01145): involved in, IEA
- HSALNT0231814: involved in, IEA
- long intergenic non-protein coding RNA 1145, transcript variant 8 (LINC01145): involved in, IEA
- HSALNT0014547: involved in, IEA
- A-site tRNA-Asp from Homo sapiens (PDB 7Y7C, chain V): involved in, IEA
- partial tRNA-Leu: involved in, IEA
- non-protein coding lnc-MCRIP2-1:1: involved in, IEA
- non-protein coding lnc-NR1D1-1:5: involved in, IEA
- non-protein coding lnc-ZNF213-3:1: involved in, IEA
- transfer RNA-Ser: involved in, IEA
- tRNA-Gln-NUG2: involved in, IEA
- HSALNT0258402: involved in, IEA
- HSALNT0103118: involved in, IEA
- HSALNT0379033: involved in, IEA
- tRNA-Cys: involved in, IEA
- HSALNT0103133: involved in, IEA
- non-protein coding lnc-PRSS16-1:1: involved in, IEA
- LHRI_LNC1645.1: involved in, IEA
- HSALNT0258398: involved in, IEA
- non-protein coding lnc-FCGR3A-4:1: involved in, IEA
- non-protein coding lnc-OR6S1-5:2: involved in, IEA
- PREDICTED lncRNA (TCONS_00007259): involved in, IEA
- HSALNT0279505: involved in, IEA
- HSALNT0207846: involved in, IEA
- tRNA-Asn: involved in, IEA

Further genes annotated to more specific terms (189):
SKIC8, ZC3H15, APEH, SKIC2, EIF4A2, MRPL54, EIF3K, LTN1, MRPS26, RNF14, MRPL45, IARS2, RCHY1, USP10, MRPL50, DAP3, EIF4G2, DARS2, VCP, MRPL53, GIGYF2, DRG2, MRPL48, UFL1, MTRES1,
GON7, EIF3G, OSGEP, VARS1, EIF2S3, EIF2S1, GARS1, SEPSECS, ANKZF1, DDRGK1, DALRD3, DHX33, GADD45GIP1, MRPS35, NEMF, NPLOC4, MRPL40, EIF1AD, EIF3A, EIF3J, YARS1, EIF2B1, GATC, EEF1G, IARS1,
DDX3X, MRPS25, EIF4E3, EIF3D, TARS1, LARS2, SECISBP2, PTRH1, EIF1, TARS3, CDK5RAP3, EIF6, TRNT1, GCN1, MARS2, TRIP4, EIF3H, SLBP, MRPS28, DENR, SAYSD1, CHCHD1, EIF5, EIF5A, EIF1AY,
CARS2, EIF2S2, CUL2, EIF5A2, DIO2, EIF4E1B, MTRF1L, EIF3B, MRPS34, MRPL38, EIF3E, PTCD3, OXA1L, TCF25, MRPL46, EIF4B, FTSJ1, MRPL44, EIF2B5, PELO, MRPS22, EIF2B2, PARS2, GATB, EIF4G3,
EIF2D, CARS1, TP53RK, WARS2, MIF4GD, RACK1, MARS1, AURKAIP1, MRPS10, NCBP1, CDKAL1, ETF1, EARS2, EIF3C, MTIF3, AARSD1, FARS2, MRPL57, EEF1D, TARS2, EEF2K, AIMP1, KARS1, GTPBP1, NARS2,
SKIC3, MTIF2, MTRFR, MRPL58, NCBP2, SELENOT, EIF3CL, EEF1E1, EIF2B4, EIF3M, MCTS2, EIF1B, MTRF1, DHX29, LAGE3, SECISBP2L, EIF4E, PAIP1, TUFM, LARP1, AARS2, ZNF598, MCTS1, FASTKD2, MRPL39,
ELAC1, RNF25, EIF2S3B, VARS2, SARS2, AARS1, MTG2, MTFMT, MRPS24, EEF1B2, UFD1, TPRKB, EIF5AL1, LRRC47, UFSP2, EIF1AX, EEFSEC, GTPBP2, AIMP2, KLHDC10, LTO1, HEMK1, EIF4A1, EIF5B, LARS1,
RBM4, TSFM, DRG1, EIF3L, EIF4E2, EIF3F, FARSA, TRNAU1AP, RPLP0P6, MRPS27, EIF3I, MRPS31, ASCC2, ASCC3
